Set: negative regulation of macrophage activation
Species: Homo sapiens
Database: Harmonizome dataset GO Biological Process Annotations 2023
Description: Any process that stops, prevents, or reduces the frequency, rate or extent of macrophage activation. (Gene Ontology, GO_0043031)
Link: http://amigo.geneontology.org/amigo/term/GO_0043031
Set type: biological process
Association: gene-biological process associations from curated gene annotations
Measurement: association by literature curation

Genes (16):
BPI, CD200, CST7, CX3CL1, FCGR2B, GRN, IL31RA, IL4, LDLR, LRFN5, NR1D1, NR1H3, PTPRC, SYT11, TAFA3, ZC3H12A
